Highly expressed in Myofibroblast
Mus musculus, miEAA, Cellular miRNAome Highly expressed mature

microRNAs (13):
mmu-miR-100-5p, mmu-miR-21a-5p, mmu-miR-143-3p, mmu-miR-99b-5p, mmu-miR-92a-3p, mmu-miR-222-3p, mmu-let-7c-5p, mmu-miR-22-3p, mmu-miR-10a-5p, mmu-miR-127-3p, mmu-miR-191-5p, mmu-miR-26a-5p, mmu-let-7f-5p
